Organism: Dictyostelium discoideum
Source: Gene Ontology annotations
Aspect: molecular function
Evidence codes: ISS sequence or structural similarity

Genes annotated directly (1):
- kcnma1: enables, ISS

Further genes annotated to more specific terms (1):
DDB_G0269864

GO term: calcium-activated potassium channel activity
Enables the transmembrane transfer of a potassium cation by a channel that opens when a calcium cation has been bound by the channel complex or one of its constituent parts.
Identifier: GO:0015269
Parent terms: is a calcium-activated cation channel activity; is a potassium channel activity
Child terms with annotated genes: small conductance calcium-activated potassium channel activity (1)
